Atrial Fibrillation MP:0008543
Mus musculus, Enrichr library MGI Mammalian Phenotype Level 4 2024

Set type: genes associated with a phenotype
Resource: http://www.informatics.jax.org/

Genes (9):
- Ryr2 (ryanodine receptor 2, cardiac)
- Des (desmin)
- Rbm20 (RNA binding motif protein 20)
- Ace (angiotensin I converting enzyme)
- Pln (phospholamban)
- Cacna1d (calcium channel, voltage-dependent, L type, alpha 1D subunit)
- Scn5a (sodium channel, voltage-gated, type V, alpha)
- Pitx2 (paired-like homeodomain transcription factor 2)
- Fkbp1b (FK506 binding protein 1b)
